Sirenomelia
Homo sapiens, Enrichr library Rare Diseases AutoRIF Gene Lists

Set type: genes associated with a disease
Resource: https://amp.pharm.mssm.edu/geneshot/

Genes (223):
CXCL9, SEMA7A, SRC, GLRX, SACS, ZP3, NOTCH1, POLE, C2, GLI2, PAX9, POR, IL4, EDAR, FAS, CXCL1, GREM2, AXIN2, NCR3, CCL5, TLR3, TNFSF8, CTSS, MSX2, SPIC,
TP53, CHIA, DR1, KIF3A, ALX4, RUNX1, BECN1, IRF7, DDX11, C4B, FGFRL1, FGF10, GPT, BORA, SRY, GZMB, CXCR3, ISL1, TNFRSF1B, SPR, HS6ST1, BAX, PBX2, IRF1, CASP8,
MTOR, RAD21, TNF, IKBKB, BHLHA9, CA2, TIPIN, CD80, TACC3, HOXA9, SP8, SALL4, EDARADD, C5, EDA, TTK, CAST, TPM3, GZMM, ARC, NES, MID1, CD19, APCS, PBX1,
MEIS3, IRF3, TRPS1, AMELY, INHA, FGF8, IL18R1, STAR, MEIS2, XK, KLRC2, EXT1, CTSL, ALB, TANK, CD86, CTSB, C3, NR2E1, UBC, SNX3, IL17C, STAT1, CD4, SMC1A,
PBX3, CCL3, CDKN2A, MIP, GAN, TLR2, MSX1, NIPBL, HES1, KLRC1, IL10, WNT10A, MAPK8, CASP6, SKP1, FH, CXCL10, BOLL, CLEC1B, HEYL, CYP26A1, MOS, AGA, RBPJ, CFD,
SMC3, BAK1, TLR7, C6, LBP, LAT, PDC, SERPINB9, FASLG, MYD88, KIT, TLR4, ROR2, NFKBIA, MSN, PKHD1, IFI16, TBK1, HS6ST3, APC, CD28, MOK, OSCAR, FIS1, PKD2,
SHH, PIP, CYP26B1, NCR1, CKAP4, RARB, CARS1, BID, VCP, BMP7, STAG2, CD14, GZMK, WNT3, CCL2, KLF4, CX3CL1, SMARCA4, CASP3, CRK, ADA, CASP7, MEIS1, EN2, STAT3,
COL2A1, LSS, PIR, PGD, PTER, FBXW4, MARCO, ESCO2, CD69, SEM1, ATR, TLR9, DLX3, HP, PITX1, CBL, GLI3, CD44, CASP1, NOS2, IL18, GZMA, STAT6, JAK2, CD40,
FGF7, FGFR2, DHH, DNM1L, CUL3, SRI, IFNB1, FGF4, REL, IL15, F2, WNT7A, IL18BP, BMP4, HSPA1B, OPA1, ASL, LMBR1, TFAP2B, KLRD1, KLRK1, KRT17, PALM
